Organism: Mus musculus
Source: miEAA, GO Annotations indirect mature

microRNAs (121):
mmu-let-7b-5p mmu-miR-105 mmu-miR-106a-5p mmu-miR-1192 mmu-miR-1224-5p mmu-miR-124-3p mmu-miR-126a-3p mmu-miR-129-1-3p mmu-miR-129-2-3p mmu-miR-129-5p mmu-miR-135a-2-3p mmu-miR-136-5p mmu-miR-146a-3p mmu-miR-146a-5p mmu-miR-149-5p mmu-miR-150-5p mmu-miR-15a-5p mmu-miR-16-5p mmu-miR-17-3p mmu-miR-17-5p mmu-miR-181a-5p mmu-miR-185-5p mmu-miR-190a-5p mmu-miR-1936 mmu-miR-193b-3p
mmu-miR-199a-5p mmu-miR-199b-3p mmu-miR-19b-3p mmu-miR-200a-3p mmu-miR-200b-3p mmu-miR-200c-3p mmu-miR-204-5p mmu-miR-208a-5p mmu-miR-20a-5p mmu-miR-20b-5p mmu-miR-2139 mmu-miR-219a-5p mmu-miR-221-3p mmu-miR-222-3p mmu-miR-223-3p mmu-miR-23a-3p mmu-miR-24-3p mmu-miR-26a-5p mmu-miR-27a-3p mmu-miR-27b-3p mmu-miR-291a-3p mmu-miR-294-3p mmu-miR-295-3p mmu-miR-297a-5p mmu-miR-297b-3p
mmu-miR-29a-3p mmu-miR-29b-1-5p mmu-miR-29b-3p mmu-miR-301b-3p mmu-miR-302a-3p mmu-miR-302b-3p mmu-miR-302d-3p mmu-miR-3063-3p mmu-miR-3064-5p mmu-miR-3065-5p mmu-miR-3081-3p mmu-miR-3085-3p mmu-miR-3088-3p mmu-miR-3093-5p mmu-miR-3095-5p mmu-miR-30a-5p mmu-miR-30c-5p mmu-miR-30e-5p mmu-miR-31-5p mmu-miR-3110-5p mmu-miR-324-3p mmu-miR-327 mmu-miR-329-3p mmu-miR-338-3p mmu-miR-340-5p
mmu-miR-3473a mmu-miR-34b-5p mmu-miR-362-3p mmu-miR-362-5p mmu-miR-375-3p mmu-miR-381-3p mmu-miR-429-3p mmu-miR-433-3p mmu-miR-466a-3p mmu-miR-466d-3p mmu-miR-466d-5p mmu-miR-466e-3p mmu-miR-466f-3p mmu-miR-466i-3p mmu-miR-466i-5p mmu-miR-466k mmu-miR-466l-3p mmu-miR-466l-5p mmu-miR-466m-3p mmu-miR-466o-3p mmu-miR-467g mmu-miR-494-3p mmu-miR-495-3p mmu-miR-499-5p mmu-miR-5101
mmu-miR-5125 mmu-miR-5127 mmu-miR-539-3p mmu-miR-541-5p mmu-miR-669b-5p mmu-miR-669c-5p mmu-miR-669n mmu-miR-672-5p mmu-miR-673-5p mmu-miR-690 mmu-miR-694 mmu-miR-714 mmu-miR-741-3p mmu-miR-758-3p mmu-miR-7a-5p mmu-miR-7b-5p mmu-miR-872-5p mmu-miR-882 mmu-miR-9-5p mmu-miR-93-5p mmu-miR-96-3p

microRNA set: peptidyl-tyrosine phosphorylation (GO:0018108)
